Set: abnormality of the scapula
Species: Homo sapiens
Database: Harmonizome dataset HPO Gene-Disease Associations
Description: Any abnormality of the scapula, also known as the shoulder blade. (Human Phenotype Ontology, HP_0000782)
Link: http://compbio.charite.de/hpoweb/showterm?id=HP:0000782
Set type: phenotype
Association: gene-phenotype associations by mapping disease genes to disease phenotypes
Measurement: association by data aggregation

Genes (72):
SGCD, EYA1, TNPO3, SEPTIN9, SLC35D1, CUL7, BRAF, PAX3, MYH7, RAF1, KCNJ2, BICD2, DYM, NSDHL, ORC1, LHX1, TRIP11, FGFR3, TRPV4, THRB, WDR35, SOX9, PTCH2, CCDC8, LBR,
PTPN11, SCARF2, NPR2, TRPS1, TPM2, GNPTAB, FLNA, FGFR1, RIPK4, COL11A2, SGCB, PTCH1, GDF6, TBX5, BIN1, TBX15, SUFU, VCP, EXT1, OBSL1, FIG4, TMCO1, ATP6V0A2, TBX6, RUNX2,
EFNB1, GSC, GPX4, COL11A1, TBX3, PAX1, MEOX1, COL2A1, GDF3, EXT2, HSPG2, SOST, HNF1B, ACTB, FHL1, DES, CAPN3, LMX1B, LMNA, PCNT, C19orf12, COL3A1
